negative regulation of bone mineralization
Homo sapiens, Harmonizome dataset GO Biological Process Annotations 2023

Any process that stops, prevents, or reduces the frequency, rate or extent of bone mineralization. (Gene Ontology, GO_0030502)

Link: http://amigo.geneontology.org/amigo/term/GO_0030502
Set type: biological process
Association: gene-biological process associations from curated gene annotations
Measurement: association by literature curation

Genes (14):
PTK2B, ENPP1, STATH, SRGN, RFLNA, TRPM4, CCR1, FGF23, ECM1, GREM1, RFLNB, CCL3, AHSG, BCOR
